Gene list: Heart_CT1_dendritic cell
Species: Homo sapiens
Database: Harmonizome dataset HuBMAP ASCT+B Annotations
Link: http://purl.obolibrary.org/obo/CL_0001056
Set type: cell type
Association: gene-cell type associations from curated genetic association studies
Measurement: association by various assays and literature curation

Genes (7):
C1QA CD14 FOLR2 ITGAE ITGAM ITGAX LY75
